ZNF799 (zinc finger protein 799)
Homo sapiens, ChEA3 tissue library, innate immunity

Content: genes co-expressed with the factor in samples of this tissue

Co-expressed genes (300):
RP1-128O3.5, RP11-493E3.1, RP1-138B7.4, RP11-104C4.6, FCF1P5, ATP6V1G1P6, OR10G3, RP11-51L5.3, AC092638.2, COX6B1P1, RP13-483F6.2, AC092106.2, CYCSP27, CYCSP48, RP11-758G22.1, CYCSP1, CTD-2301A4.1, RP1-19N1.1, CYCSP38, METTL24, RP11-497J7.2, RP11-133L14.2, ADIPOR1P2, AC096775.2, MTND4LP5,
GPR142, TXNL1P1, PGPEP1L, RP11-422P24.9, RP11-118D22.3, AC093698.1, SEPTIN12, RPL34P1, SPAG11B, RP11-613G13.1, CH17-39B16.2, RP11-404K5.1, ARF4P4, RP11-509P12.1, AC012066.1, DAZAP2P1, RP11-697E2.9, PKMP3, RPL30P7, ALOX15P2, RP1-152L7.9, PGAM1P12, AC114776.1, RPS4XP15, NPM1P41,
RP1-95L4.3, RP11-804H8.5, RAP1BP3, RP11-696L21.2, RPL22P11, OR6M1, RP5-890O15.3, ANKRD65, RPL35P4, RP3-406A7.3, RP11-291L19.1, RPL31P7, RP11-264F23.1, AC005255.3, TPTE2P6, RPS2P52, PPIAP25, SPACA7, SERPINB11, RPL29P12, HNRNPA1P11, RP11-366L18.1, RP11-490K7.4, AC006014.8, ZNF41,
AC010878.3, CCNJP2, RP1-72A23.3, AC005154.8, CTC-448F2.3, RP11-274B18.3, AC114755.4, CLDN9, RP11-165H4.2, RP11-111F16.2, RPS4XP16, ACER1, CTD-2267D19.4, FAM133CP, DRC2, GAPDHP64, COG5, ENPP3, AC013439.4, PPIAP29, RPS3AP50, UBBP3, AC055733.1, XPNPEP2, AC005488.11,
TMEM233, HSPE1P10, MTND5P2, ADAMTS7P1, AC104076.2, RP11-43D4.2, ARHGAP19-SLIT1, RP11-678D18.1, PPIAP30, RP11-402P6.15, INCA1, GHRL, HNRNPA1P47, RPL10P14, CAVIN2, RP11-140L24.3, DUXAP7, TRIM74, ABCG5, CFTR, KNG1, GAB3, FNBP1P1, RPS19P1, MTND6P18,
SLC25A3P2, RP11-109P14.8, ESRP1, RP11-288G3.4, RPL7P12, TMCO2, CD1C, BNIP3P37, HNRNPA1P34, GOT2P2, CTC-281F24.3, NUDT17, FTOP1, UBL5P2, RPS2P32, RP11-295P9.2, RP11-366M4.11, SPDYE20P, PRR29, RP11-63E16.1, LRRC41, KRTAP9-6, RP11-290L7.5, COX10, ARSL,
CTD-2290C23.2, ENDOV, RP11-339A7.1, ARMC2, HERC2P10, WASH4P, BCS1L, GIPR, RP11-321C24.4, HMGB1P35, GLYATL1P1, SSX1, CD300LG, AC105339.1, RP11-51F16.8, PRMT6, CCDC60, FOLR1, EEF1GP5, OVCH2, ZFP92, RP11-467J12.4, RPS3AP29, AC004951.5, CH17-78J1.1,
MUSTN1, AC007163.1, MTND2P12, FAR2P3, AGMO, CDH9, CDHR4, PKD1L3, RP11-312J18.3, PKIB, RP11-24M17.3, PLA2G4F, BRDT, MYNN, CTC-539A10.7, RPL31P61, RP11-141P6.1, AC090602.2, RP11-432N13.2, ZNF575, TRIM50, RP11-810O3.2, ZNF443, USP9YP3, AC015977.5,
ATP5F1AP3, RP11-618N24.1, PSMC1P2, RP11-927P21.7, ZNF875, LDHBP1, KBTBD3, ZCWPW1, FANCD2OS, CYP4A11, RP11-52B19.10, IGHVII-28-2, CALM2P3, SPATA3, VSX1, PPIAL4E, TEDDM1, PDE6B, MRM2, SLC16A4, PRORY, AC005176.2, RP11-307L3.2, LRRC37A7P, RP13-198D9.4,
HPSE2, CAT, MTFMT, RNF123, RPL12P13, NDE1P2, CYP2W1, RPL7AP4, RP11-2I17.1, INGX, TPI1P2, FAR1P1, RAD51D, RP11-325E5.4, FKBP6, CNNM1, CEACAM22P, FARS2, RPL13AP7, RPL15P1, RP11-460G11.2, RP11-641C17.1, SH2D6, FAM238B, ZNF789,
CTB-88F18.3, CDC20B, RP4-777O23.3, TAGLN2P1, AC092106.1, ADARB2, ELMO1, MDS2, RP11-809N15.3, GLE1, CFAP418, G2E3, ACTG1P23, ARMC1, ZFP41, RP11-142C4.5, ADAM1B, AL360294.1, RP11-318G8.2, RASA4DP, RP11-7D5.2, MEF2B, BHMT, MTCO1P24, RP11-762H8.2,
CFHR1, SYNGR3, INTS5, CRAT, SLC22A2, TEFM, C8orf74, ZNF321P, RP3-445O10.1, CCDC83, RP11-214N16.2, TMPRSS11B, COX11, PRKRA, PLEKHA8P1, RAET1K, RP11-481K9.4, C1orf174, C2orf42, RPL34P34, FAM228A, RP11-231P20.2, FAM124B, MRPL53P1, TAF1L
